# TG(18:1(11Z)/18:3(9Z,12Z,15Z)/24:1(15Z))

Organism: Homo sapiens
Source: Harmonizome dataset HMDB Metabolites of Enzymes
Set type: metabolite
Association: protein-metabolite associations by manual literature curation
Measurement: association by literature curation

Genes (34):
APOA1, APOA4, APOA5, APOB, APOC3, APOE, CD36, CEL, CES1, CETP, CPT1A, CPT1B, CPT2, DGAT1, DGAT2, LIPA, LIPC, LIPE, LIPF, LIPG, LPL, MGLL, MOGAT1, MOGAT2, MOGAT3,
MTTP, P4HB, PLB1, PNLIP, PNLIPRP1, PNLIPRP2, PNPLA3, PNPLA4, SLC27A1

Link: http://www.hmdb.ca/metabolites/HMDB49560
